Organism: Rattus norvegicus
Source: TISSUES (Jensen lab), knowledge channel; confidence from 1 to 5
Aspect: BrendaTissueOBO

Genes annotated directly (3):
- Rhag (Rh-associated glycoprotein): confidence 4, UniProtKB-RC
- Rhd: confidence 4, UniProtKB-RC
- Slc6a9 (solute carrier family 6 member 9): confidence 4, UniProtKB-RC

Further genes annotated to more specific terms (19):
Lgals5, Spn, Kcna3, Gzmbl2, Ykt6, Fcgr2a, Hck, C3, Tnfrsf4, Pla2g2a, Ap2b1, Dpp3, Rplp0, Rab27a, Canx, Gzmb, Cd59b, Inhbb, Klrb1a

Term: blood
1: The fluid that circulates in the heart, arteries, capillaries, and veins of a vertebrate animal carrying nourishment and oxygen to and bringing away waste products from all parts of the body. 2: A comparable fluid of an invertebrate.
Identifier: BTO:0000089
Parent terms: part of hematopoietic system
Child terms with annotated genes: blood plasma (1); peripheral blood (2); hematopoietic cell (16)
